Organism: Escherichia coli K-12
Source: Gene Ontology annotations
Aspect: molecular function
Evidence codes: IBA biological aspect of ancestor; IMP mutant phenotype

Genes annotated directly (1):
- opgC (osmoregulated periplasmic glucans (OPG) biosynthesis protein C): enables, IMP PMID:10368134; IBA

Further genes annotated to more specific terms (4):
- sucB (2-oxoglutarate dehydrogenase E2 subunit)
- metA (homoserine O-succinyltransferase)
- astA (arginine N-succinyltransferase)
- dapD (tetrahydrodipicolinate succinylase)

GO term: succinyltransferase activity
Catalysis of the transfer of a succinyl (3-carboxypropanoyl) group to an acceptor molecule.
Identifier: GO:0016748
Parent terms: is a acyltransferase activity, transferring groups other than amino-acyl groups
Child terms with annotated genes: N-succinyltransferase activity (2); O-succinyltransferase activity (1); S-succinyltransferase activity (1)
